Organism: Homo sapiens
Source: miEAA, miRPathDB WikiPathways mature

microRNAs (1):
- hsa-miR-433-5p

microRNA set: Glutathione metabolism
